Set: carcinoma, hepatocellular
Species: Homo sapiens
Database: Harmonizome dataset GAD Gene-Disease Associations
Set type: disease
Association: gene-disease associations curated from genetic association studies
Measurement: genetic association by data aggregation from genome-wide association and other genetic association studies

Genes (8):
- C2 (complement C2)
- EFCAB11 (EF-hand calcium binding domain 11)
- KIF1B (kinesin family member 1B)
- MASP2 (MBL associated serine protease 2)
- MBL2 (mannose binding lectin 2)
- MTHFR (methylenetetrahydrofolate reductase)
- TP53 (tumor protein p53)
- TYMS (thymidylate synthetase)
